COLO 679
Homo sapiens, Harmonizome dataset Klijn et al., Nat. Biotechnol., 2015 Cell Line Gene Expression Profiles

Set type: cell line
Association: gene-cell line associations by differential expression of gene across cell lines
Measurement: gene expression by RNA-seq

High expression (1512):
SNORD47, MT-TS2, MECR, PIP4P2, NUP50-DT, NPL, YJEFN3, SIRAL2, LINC00673, AMZ2P1, TYW5, MT-TL2, GDF11, GCSHP3, FASTKD2, THEM4, SNORD80, MT-TG, ATP6V1E1, AP1S2, BCL2L13, LOC100130691, RP9P, FASTKD1, SNORD81,
INPP1, PIM3, DESI1, GLRX2, MT-CO2, ACO2, MKLN1, TMEM51-AS1, MT-TH, WDR12, METAP1D, SNORD139, WDR46, LOC100127974, ZNF621, OLA1, SNORD79, MT-TR, MTX2, LOC646778, AKAP6, POLR3H, DLL3, MTND2P28, MT-TW,
PSTK, COL11A2, ECM1, RELL1, CLN8, ZNF18, TMEM209, TGDS, SNU13, CFAP20DC, ALG6, ORMDL1, TMEM87B, CRELD2, NDUFS1, TMEM161B-DT, KLF9, CTHRC1, RCAN1, WDR11, FYN, TFB2M, SNTB1, RXYLT1, PMS1,
IFI16, GAS5-AS1, RNF125, LOC728715, GAS5, INPP5F, SGK1, LOC654841, AASDHPPT, MT-ND4L, PLK3, FHIT, BRD1, GPR62, ODR4, NMNAT1, CEBPZOS, MALAT1, ZC3H8, MT-TK, ASNSD1, PTTG1, CHST11, FARSB, RABL2B,
RMDN2, PSMB4, USP45, ITGA10, SNHG17, S100A1, CASC2, GSTO1, SMIM30, MSANTD4, PAQR3, ASNS, TRMU, LOC100506124, MAIP1, HDDC2, CDC16, LYRM9, ETNK1, TMEM242, ALG12, NDUFA5, RHOQ, SRSF8, TMEM128,
PTPA, MTIF2, SNHG16, HEY1, PIGY, C12orf60, TMEM168, USP53, CNOT4, CNST, GLUD2, SLC20A1, GALE, SNRPB2, LMF1, MTERF1, MCAM, BCAP29, NOP58, THBS2, CMTM8, COPA, MT-TS1, ACSL3, NPHP3-ACAD11,
PLB1, CTSB, THAP9-AS1, MT-TP, SYCP3, SNHG8, RAB5B, MT-TQ, TOP3B, RGS20, PRR4, MT-TI, NDUFA10, KBTBD2, ATP5MC3, ACAD11, AK2, HADHB, MFF, BAMBI, KLHL22, MRPS6, PRMT3, NFE2L2, MIR4461,
TIGD4, PACSIN2, GPR155, SCCPDH, SLC37A3, MIR3064, KLRA1P, SPATA2, PCMTD2, DAP3, GATAD1, CYP4V2, TOMM7, MOB4, TCTN3, TOR1AIP2, CD302, PPIL6, STXBP5, MRPL24, FYRD1, DUSP6, SACM1L, CNIH3, CHD1L,
ARMC9, NDUFS2, TPMT, LOC100132215, FKBP7, ATG4C, INTS6L, BIN3, APOC1, SAT2, NCK2, DYNLT4, NUS1, DUSP4, TRAF1, YTHDF2, TIGAR, BBS5, MAP1LC3B, ITGA7, BMS1P20, OPN1SW, HIBADH, DHX33, WDR75,
ORC5, ATXN10, DNAJC25, ZNF23, OSBPL1A, XPNPEP3, METTL18, TM2D1, RBM48, TAS2R20, EIF1AX, CLYBL, SDAD1, THSD1P1, SLC13A3, MEX3C, ZFYVE16, NT5C3A, FTCDNL1, IVNS1ABP, ERO1B, MRPL40, ATM, PHF5A, ENO4,
DNAJC24, P2RX6, SRSF6, GDF15, NDUFAF4, ZFYVE27, IMMP2L, CD63, TNKS2-DT, DHX57, CEP85L, LOC100129931, TRMT2A, ARHGEF2, KANSL1L, MRNIP, TSPAN14, STXBP5-AS1, EXOC4, MED15, UBE2L3, CDKL3, NCBP2, TRAPPC8, VGF,
ENOX2, RANBP2, SSBP1, NPAT, PEX1, DDIT3, RHBDD2, MIMS1, LMLN, VWA8, BUD31, AGK, GOT1, WDR91, TNFRSF10B, SNORD44, ZNF697, NRP2, ENDOD1, TRIB2, LOC283588, GTF3C3, LOC100506473, TARS2, POT1,
RPF2, ZBED8L, GPR137B, LPXN, SPRY4, CAPN12, PYROXD1, GTPBP10, SAMTOR, ZMYM1, ELMO2, PLEKHA3, HMGCL, ATF4, NOL8, RP9, COXFA4, NUP42, TRAPPC11, RHBDD1, TAMM41, RSPH9, ABCA5, ZKSCAN5, STK16,
MAPK1, SNORD83A, ETV5, C6orf120, UTP20, NDUFAF7, SLC5A4, SH2D2A, FNTB, ABITRAM, ATIC, FASTKD4, C2orf76, TIMM10B, ASAH1, OSTM1, LIAS, OMA1, SLC19A2, EHBP1, METTL23, MTFR1L, LOC100507577, MT-ATP8, TMEM68,
NDUFB3, MMS19, AMHR2, MGC27345, RND3, CRKL, KLHDC1, OSER1-DT, STRADB, C1orf56, DUS4L, ZFAS1, AHCY, TXNRD3, WDR35, FH, UBE2F, CHPT1, SS18L1, GSAP, ALG13, DNAI4, C11orf24, MT-TD, ZNF684,
LINC02693, UQCRH, SNAP29, EPB41L4A-AS1, RBAK, CHURC1-FNTB, MTERF3, LRPAP1, SF3B6, ARHGAP5-AS1, SATL1, ASTN2, ELOA-AS1, PRG4, PIK3C3, SNORD76, WASL, PTCD1, C17orf100, VAC14, MCMDC2, LOC100289098, MARS2, TTLL4, TSNAX,
KRIT1, FP6628, GLT8D1, KCNJ13, SPRY1, GABBR1, FCER1G, KANK1, ARL14EP, TCAIM, MRPS33, PCBP4, TMEM106B, DGCR11, ZNF407-AS1, CDC42SE1, NSUN5P2, SLC35B4, PLTP, GNPDA2, ATP1A1-AS1, MORN4, SIRPA, FBXO7, NIPSNAP2,
NPHP1, VEPH1, WIPI1, TNFSF4, MIR4700, ERMARD, MSANTD2, BOLA1, CSNK1G3, ICAM1, METTL2B, PRPF39, RBM18, SLC25A26, TUBE1, ARMC10, PKD1L3, DDX42, CUL3, SLC26A2, SFXN4, MRPS25, ZCCHC9, PON2, USP2-AS1,
STX16, TAX1BP1, G3BP2, AMZ2, MIR635, LOC100507520, C2orf69, NARS1, MDH1, MC1R, MT-TT, LCA5L, MTRF1, PNPT1, ARHGEF11, SEMA3G, ZNF655, BET1, TFB1M, STAG3, AMY2B, AGPS, SETD9, PHLDB1, CAPRIN2,
POLR1B, PRH1-PRR4, STX8, DARS2, MAD2L1BP, SDHC, MDH2, CMTM7, EFCAB10, LOC283038, NAB1, CCDC66, METTL8, NPAS1, DCP1B, RLIG1, SNORA5B, SUGCT, PRH1, CYP20A1, SNORA24, NPHP3, TMEM192, GLUD1, CD81,
TTYH1, LIF, NAPEPLD, AHI1, LOXL4, SNHG5, MIR3682, ACADSB, C12orf76, EIF1B, ZMYND12, PRKAR1B, RCBTB1, WDFY1, OCIAD1, SEPTIN7P2, MT-TM, UCHL5, GCFC2, OXA1L, MRAP, NSUN5P1, QDPR, ANK2, STAMBPL1,
FUCA1, ZC3H15, PPIL2, TDRD3, ATOX1, SNORA60, OXNAD1, LOC401320, PI4KAP1, ZCCHC17, KHDC4, TTC19, ZNG1F, NR1I3, ZSCAN21, CDK17, IFT27, CREBL2, ZBED4, CFAP126, MBP, SERPINE2, MRPL44, PPWD1, PPM1F,
ZMAT3, AGAP3, COX18, B4GALT6, TP53INP2, LSMEM1, EIF1, ZNF37A, HEXA, TMEM67, PLEKHB1, FAM86DP, PHLDA1, CPNE5, LZTR1, USP48, STRAP, SNX10, SDHB, RNMT, ZNF37BP, LPAR6, RIOX2, ETFRF1, VPS50,
SNORA71E, C22orf15, LOC100505991, GNB1L, KIAA1191, SKIC8, SPDYA, EGR2, BRSK1, MIR616, HSPA6, GUF1, CEBPZ, CRYGS, SLC25A4, BTG1, CYP27A1, ATP5PO, CCDC73, MIMS2, CTBS, PRDX4, DYDC2, CEP290, METTL9,
RNF114, SHTN1, MPV17, MFSD6, ANKRD54, KLHDC10, QTRT2, MIA-RAB4B, TAS2R19, TP53TG1, CDK2, TAF12, PLEKHA5, CCDC122, PIBF1, ZBED11, RWDD1, EEF1A1, ORC2, PIGP, MIR4647, TNFRSF14, EFCAB13, NHSL1-AS1, EIF3D,
WWTR1, LTAP1, TMEM167A, LINC00174, ALS2, COMT, MOSMO, GYG2, SLC26A4, SNORD49A, RAB38, MOAP1, OAF, DPH3, TWNK, LINC00310, BCL9, OFD1, STXBP1, APRG1, AKIRIN1, RGS5, KCNAB1, UROD, PLPP3,
FAM229B, BACH1, IFT81, UBP1, IQCK, VAMP4, COQ10B, CMC1, AEBP1, LOC100134091, MIR1244-2, LOC283693, STRIP2, FLJ37035, SIRT5, DUSP10, FAM185A, OTUD7B, IMMP1L, GPM6B, COPS8, TMEM51, ZNF800, NES, ZNF117,
IER3IP1, ZNF25, CTSA, RNF14, SNHG11, BCLAF3, APOE, ZCCHC24, DYNC1LI2, IFNGR2, ZNF277, MIR4761, MIPEP, NDUFB5, DNM1L, TIMM9, TENT2, LOC493754, FKBP11, DUSP5, LOC100506354, LRRN4CL, SNX27, TXNDC12, TOMM40L,
MKRN1, TMEM231, COL9A3, PYGL, ADAT2, PMM1, SNX9, TAS2R14, FAM133B, ZNF12, IL12RB2, ATP6V1H, ACVR2B-AS1, PLEKHH1, SLC5A3, TBC1D14, RGL4, RPP30, RPL15, DEMA1, GZF1, UBL3, LINC-PINT, NDUFAF5, GPHRA,
POC1B, ZDHHC8, POLR3C, MMADHC, KBTBD3, PMEL, OSBPL6, LYSMD1, NEMP2, ATP8B5P, SPRY2, STX7, SNORA33, ZDBF2, PIH1D2, UBE2Q1, PDCL3P4, MGC72080, CYCS, MKRN2, KLRG1, UBE2F-SCLY, CBLL1, GNG10, SLC4A5,
SND1, LAMP2, LRGUK, ATP5MF-PTCD1, ATAD1, FPGT, ZKSCAN1, MICOS10, MIR5047, FAHD2B, ZNF862, TMEM33, SH2B3, DHX32, DYNLT3, KCTD20, SYCP2, DCAF8, TIMP1, SNORD83B, CHM, CLCN3, DUSP12, FAM120B, CLK1,
SMARCD3, RANBP17, APTX, TBX19, NR2C1, TIMM50, IGSF8, DCAF10, IFRD1, COPS6, USP19, FRG1BP, TBC1D7, CEP95, PHC1, GARS1, GAA, THAP6, ZNF596, DMTF1, PACRGL, NDUFA9, KIF17, MATN1-AS1, LTV1,
ZNF74, SNHG32, ZNF672, MKLN1-AS, TACO1, TRMT10C, HOXA5, TMEM42, PRIMPOL, FGFR1OP2, VPS45, SCRN3, UFD1, CELA2B, MLANA, FARP2, BCS1L, INTS9, EIF4G3, TTL, OAT, UGGT2, PIGC, MOSPD1, PRDX6,
LOC100132352, HEATR1, MARCHF7, NIT2, KIFAP3, SDCBP, ACADM, NAXE, TRAPPC2, LAMTOR2, IFTAP, FAM228B, NR4A1, RFTN2, HIF1A-AS2, TTC8, SCARB2, ANKRA2, KCTD18, SLC16A6, SH3TC1, HIC2, CHCHD3, TP53RK, ENPP1,
GLB1L, DLX1, ZUP1, NBAS, USP54, S100A13, TULP4, ZNF721, JAK2, TBC1D4, MXI1, ESD, COA5, FBXO36, TCTN1, MIR3911, FGD4, WARS1, SYAP1, SEMA4C, MIEF1, GNPTAB, CASTOR3P, LDHB, PARVB,
SIMC1, RAPGEF4, LYST, ARMCX3, PSMD14, UROS, BRAP, ACSBG1, RPL38, GAL3ST4, PIGM, CIRSR, ZC3H6, MRS2, MRPS21, PMPCB, WDSUB1, VPS11, FAM20B, TRNP1, HAX1, SNORD77, POLR1HASP, YAE1, NEDD4L,
SNHG15, HEXB, ZCWPW1, MITF, PFDN6, NEK3, OAZ2, PIGH, PJVK, INTS10, UQCRHL, DCAF4L1, C9orf85, ZNF189, ARL5A, BCL2A1, ARSG, ATP5F1EP2, LMBR1L, KIF9, SCARF2, ABI2, PLRG1, CARF, ZCCHC4,
SLC31A1, ACAD10, LIPT1, CCDC181, ANXA5, RMP64, STRADA, SNORA41, LYSET, EPS15, GFM2, ST6GALNAC2, TMX2, RBM26-AS1, ZCWPW2, DIS3L2, MTRES1, DNAJC16, MT-TL1, MGC16275, CLDN12, UQCRC2, THAP7-AS1, SNORD78, CAPN3,
ATP6AP1L, CYP2D7, LOC148413, ATP6V1G1, NIT1, SLC39A10, MRPS15, PMS2CL, MRPS31, COG5, NT5DC3, EIF3M, PI4KA, MBNL2, TMEM147, ZNF654, SRR, KCTD13, STX2, SLFN5, PFKM, PRMT9, SDC3, HSPE1-MOB4, TMEM248,
AIMP1, CHD4, B4GALT3, MANBA, GNPTG, SNORD18B, TMEM260, AASS, TMEM229B, TDRKH, LOC100507557, SLC25A33, INTS13, UPP1, RNF144A, ZBTB33, C1orf21, UFM1, TNIK, RPL24, SH3KBP1, KRTCAP2, SNHG33, CFAP69, MAGI2,
SNORD51, AKAP19, SNORA75, LOC100128077, SUMO1, ANKMY1, COPS7A, IAH1, INTS2, TTYH2, ATP1A1, DNAJC25-GNG10, APOLD1, SIAE, SHC4, GORAB, PFKFB4, METTL5, ZNF692, THADA, ANKRD19P, UBXN2A, SKAP2, LOC728323, STX12,
SLC5A6, RANBP1, HSBP1L1, MCUR1, GNRHR2, PPCS, SSH1, RNF32-DT, CIAO1, FLJ42351, TOMM20L, TPP1, SDHD, CFAP44, NDUFB8, USO1, BBS7, SEC63, CCNL2, EBF4, SLC2A3, CBY1, HEBP1, ACP6, RHCE,
MMEL1, KCNIP4, ZNF627, PABPC4, GK, LRRC23, VAT1, SNORD73A, TANGO2, SHISAL2B, TMPRSS5, DNAAF1, NT5DC1, CCT6A3P, MMUT, POLR3GL, POLG2, ODC1, B3GAT3, GLMP, LOC648771, NEIL2, NARS2, SNORD36C, BACE2,
MRPL35, TMEM182, SLC25A16, ADO, ZFR2, NDUFB4, TMEM50B, GUSBP11, TIPRL, MT-ATP6, SLC38A6, MINPP1, SNORD20, RINT1, POGZ, LOXL3, NEAT1, CPOX, PLA2G12A, FBXO44, METTL2A, FAM8A1, PTP4A1, PECR, MGC16142,
ATP5PF, DLD, RPS12, NAGA, DNM1P35, ACVR2B, ISYNA1, OSGEPL1, SLX1A, ZCCHC7, FAM222B, OXSM, MIR4263, ZNF706, DICER1-AS1, DDX5, SNHG29, ZNF805, OTUD6B-AS1, SPCS1, SLU7, MTPN, OPHN1, LUZP6, NHLH1,
TPT1-AS1, LONP2, PSAP, VDAC1, NOL4L, RAB9A, SMIM13, ZSWIM8-AS1, LACTB2, GDPD1, SEC24B, SEPTIN7, EIF2S3, ANKRD28, MKKS, CCDC91, SCYL3, SLC25A12, KIAA0319L, THAP7, ARL8B, PTCD3, GABARAPL2, MRRF, CTSZ,
RASA3, TSEN15, MTMR7, SLC41A3, RNF2, SEMA6A, CLIP4, BEST1, TAS2R68P, SNORD60, VAC14-AS1, FNDC3A, ZNF337, SAMM50, NCSTN, MPZ, RFESD, ARV1, OSBPL9, PEX19, LOC100129361, PIGX, MGST2, ZNF195, ZSCAN30,
GIN1, TMEM126B, ME2, SNORD100, SNX32, AMN1, ZC3HC1, KREMEN1, MTUS1, COX7C, SLC25A17, TNFSF13B, FAM216A, CNBP, ANAPC4, HTR2B, RPAIN, GABARAPL1, CMAS, GPR3, NRBP2, ABTB2, OSBPL10, KAT2B, TANK,
GPNMB, SESN1, MIR1279, PARS2, RAB11FIP2, PTPRE, NT5M, DESI2, ACP5, SIRAL1, PPA2, NDUFV2, POLN, AKT3, SNHG6, LOC644794, GET1, RABGGTB, TRUB2, ATP6V1F, IFNAR2, NLK, SPMIP4, AKAP9, KRABD4,
ARFIP1, LGALS8, AFG1L, CITED1, FLJ44635, CDC45, PLEKHM3, SMPDL3A, ZBED5-AS1, DECR1, ZMYM6, RTN4IP1, SNORD14B, CLCN5, MTFMT, INE2, GALNT11, GUSB, GPR146, TMX3, SLC25A18, SLC18A2, POLB, CLEC4A, NCKAP1,
SMIM11, LOC100506804, CCZ1, RTL10, LDLRAD3, GNL2, CPSF3, PI4KAP2, ZFAND5, RAB41, RNF146, NUDT12, GNS, MTAP, GAREM1, HACE1, THAP5, BHLHE40, ELP2, UQCRBP1, E2F6, NMD3, AGA, ATP6AP2, NR4A2,
CBX3, CROT, TBC1D8B, ZDHHC14, GATB, STX6, DPY19L1P1, RHOBTB1, SNORD59B, FANCL, RENBP, LOC100506207, AZI2, PRCP, POLR2F, MBLAC2, PLCB4, RPRD1A, TMEM69, IFT88, RO60, LAT, FOXN2, COX7B, MED8,
SOCS6, PHC2, TSEN2, LRP12, SPATA9, TMTC2, ZNF140, CFAP43, ERBB3, TRMT61B, HADHA, PCP2, NPAS2, RECK, LY75-CD302, MRPL47, SDHAF4, RNF157-AS1, SEM1, SLC2A13, AKAP7, LGALS3, POMP, CCZ1B, LIG4,
LINC00339, TMEM230, EMILIN2, SLC25A40, ALDH1B1, SNORA73B, TRAF3IP2, DPP7, PDZD7, GRSF1, MAGI1, NPIPA1, NT5C1B-RDH14, BMP8B, ST3GAL4, TSLIG1, ZNF394, ANKRD46, LOC100506023, BID, FHL3, FXYD3, RCN2, TLNRD1, N4BP2L2,
GSEC, SNHG3, ETV4, SERHL2, ATG10, GULP1, RPE, PCNP, PPP6R2, CCNT2, ALKBH2, PGAP1, LRIF1, SLC2A12, MDH1B, KLHL41, ST7, MSTO1, SH3BGR, THUMPD3, THAP9, SLC67A1, ACY1, ZNF691, TMEM17,
LINC00847, CCDC174, CRYBG3, VPS13A, CDPF1, BZW2, CGREF1, CFAP70, DYNC2LI1, SERPINB6, FBXO11, RCN1, ASPNAT, CLDND1, SRGAP2, PRKAR1A, UTP11, NOX1, RBMS1, USP21, PTP4A2, LOC284023, ITGAX, YTHDF1, FBXO22-AS1,
SLC4A3, ADSL, DNAH14, CRIPT, ORC4, NOP2, GOLT1B, ZNF516, WDR5B, GPR19, PLOD3, C8orf44-SGK3, BAHCC1, HPS5, YARS1, HSPBAP1, SAXO2, SRI, PABPC1L, ZNF24, ATP5MF, MEF2D, CPT2, MTIF3, SIAH1,
KATNAL2, NXT2, SGK3, SREK1IP1, FDXR, BBS12, UBTD1, TIMP2, SLC30A5, VPS37A, PLEKHH2, UBE2G2, C7orf25, STOM, TLK2, HOXA3, TTC21B, DBF4, BTG3, TRIT1, DTD2, KLHL27, HDHD5, PARN, NECAP1,
CTH, LRPPRC, E2F5, GFM1, POMGNT1, GIGYF2, RPL22, LOC100507487, FBXO25, SUCLG1, UBLCP1, EHHADH-AS1, ZSCAN32, B3GALNT2, SDHAF3, FAH, XPR1, NEURL2, MAPK11, ZBTB49, SSB, AAMP, HEXA-AS1, MFAP3L, YDJC,
BCKDHB, RSL1D1, ST7-OT3, POLR3G, COPZ2, MAP3K12, XRCC6, AGFG1, CCNL1, ANKRD34A, FMN1, RPPH1, CNEP1R1, IFT80, VPS41, C10orf143, YRDC, XPC, SUCO, PIP5K1A, GSTK1, BTBD18, SASH1, TMEM161B, EIF3I,
UFC1, LETMD1, PNKD, MSTO2P, SNORD58A, GMPR, YPEL1, STX3, FABP3, PEX7, RNF20, TMEM232

Low expression (118):
- KIAA1958 (KIAA1958)
- ZFYVE19 (zinc finger FYVE-type containing 19)
- MFAP1 (microfibril associated protein 1)
- PAF1 (PAF1 component of Paf1/RNA polymerase II complex)
- SPPL2A (signal peptide peptidase like 2A)
- MYL6 (myosin light chain 6)
- AGO2 (argonaute RISC catalytic component 2)
- INO80 (INO80 complex ATPase subunit)
- BRI3BP (BRI3 binding protein)
- RAD51-AS1 (RAD51 antisense RNA 1)
- LOC730081
- TBC1D10B (TBC1 domain family member 10B)
- SLC35A3 (solute carrier family 35 member A3)
- ZNF678 (zinc finger protein 678)
- PANK3 (pantothenate kinase 3)
- POMK (protein O-mannose kinase)
- TIGD3 (tigger transposable element derived 3)
- TNFSF13 (TNF superfamily member 13)
- RMND5B (required for meiotic nuclear division 5 homolog B)
- ZC3HAV1 (zinc finger CCCH-type containing, antiviral 1)
- HSDL2-AS1 (HSDL2 antisense RNA 1)
- FAM110A (family with sequence similarity 110 member A)
- HSP90AB2P (heat shock protein 90 alpha family class B member 2, pseudogene)
- ZMYND10 (zinc finger MYND-type containing 10)
- MYCL (MYCL proto-oncogene, bHLH transcription factor)
- LSM11 (LSM11, U7 small nuclear RNA associated)
- BAHD1 (bromo adjacent homology domain containing 1)
- KNSTRN (kinetochore localized astrin (SPAG5) binding protein)
- ZNF573 (zinc finger protein 573)
- BROX (BRO1 domain and CAAX motif containing)
- RING1 (ring finger protein 1)
- TMOD3 (tropomodulin 3)
- IBA57 (iron-sulfur cluster assembly factor IBA57)
- ESR2 (estrogen receptor 2)
- ABL1 (ABL proto-oncogene 1, non-receptor tyrosine kinase)
- OIP5 (Opa interacting protein 5)
- CTSW (cathepsin W)
- USP30-AS1 (USP30 antisense RNA 1)
- NELFB (negative elongation factor complex member B)
- LMBRD2 (LMBR1 domain containing 2)
- ARHGAP11A (Rho GTPase activating protein 11A)
- HMGCS1 (3-hydroxy-3-methylglutaryl-CoA synthase 1)
- ADGRF3 (adhesion G protein-coupled receptor F3)
- ZNF443 (zinc finger protein 443)
- KMT5A (lysine methyltransferase 5A)
- PELO (pelota mRNA surveillance and ribosome rescue factor)
- CDCA5 (cell division cycle associated 5)
- WASHC1 (WASH complex subunit 1)
- C17orf107 (chromosome 17 open reading frame 107)
- RBM42 (RNA binding motif protein 42)
- ZFAND4 (zinc finger AN1-type containing 4)
- SERF2-C15ORF63 (SERF2-C15orf63 readthrough)
- RNF185 (ring finger protein 185)
- OIP5-AS1 (OIP5 antisense RNA 1)
- HCFC1 (host cell factor C1)
- TNFSF12-TNFSF13 (TNFSF12-TNFSF13 readthrough)
- KNL1 (kinetochore scaffold 1)
- TGFBR3L (transforming growth factor beta receptor 3 like)
- PPP5D1P (PPP5 tetratricopeptide repeat domain containing 1, pseudogene)
- VOPP1 (VOPP1 WW domain binding protein)
- CABIN1 (calcineurin binding protein 1)
- HP11026
- LOC730183
- GPT2 (glutamic--pyruvic transaminase 2)
- TMPO-AS1 (TMPO antisense RNA 1)
- FANCC (FA complementation group C)
- MIR1281 (microRNA 1281)
- FTO-IT1 (FTO intronic transcript 1)
- FTX (FTX transcript, XIST regulator)
- YWHAH-AS1 (YWHAH antisense RNA 1)
- WDR62 (WD repeat domain 62)
- GPATCH2L (G-patch domain containing 2 like)
- ARAF (A-Raf proto-oncogene, serine/threonine kinase)
- ZDHHC12 (zDHHC palmitoyltransferase 12)
- ALDH16A1 (aldehyde dehydrogenase 16 family member A1)
- PDCL (phosducin like)
- CCNB2 (cyclin B2)
- GCN1 (GCN1 activator of EIF2AK4)
- SNAP47 (synaptosome associated protein 47)
- RACGAP1 (Rac GTPase activating protein 1)
- RAD51 (RAD51 recombinase)
- AQR (aquarius intron-binding spliceosomal factor)
- RUNDC3A (RUN domain containing 3A)
- PLK1 (polo like kinase 1)
- MIR3615 (microRNA 3615)
- PRDM11 (PR/SET domain 11)
- MASTL (microtubule associated serine/threonine kinase like)
- FCHSD2 (FCH and double SH3 domains 2)
- GGN (gametogenetin)
- ACBD3 (acyl-CoA binding domain containing 3)
- TICRR (TOPBP1 interacting checkpoint and replication regulator)
- PEX39 (peroxisomal biogenesis factor 39)
- ZNF777 (zinc finger protein 777)
- RNF26 (ring finger protein 26)
- KCNK7 (potassium two pore domain channel subfamily K member 7)
- LCOR (ligand dependent nuclear receptor corepressor)
- DGKH (diacylglycerol kinase eta)
- USP49 (ubiquitin specific peptidase 49)
- TRAF2 (TNF receptor associated factor 2)
- SSBP3 (single stranded DNA binding protein 3)
- FZR1 (fizzy and cell division cycle 20 related 1)
- PRC1 (protein regulator of cytokinesis 1)
- ZFAT (zinc finger and AT-hook domain containing)
- MIR4737 (microRNA 4737)
- LOC100130172
- CHMP1A (charged multivesicular body protein 1A)
- MIR762 (microRNA 762)
- RPL23AP7 (ribosomal protein L23a pseudogene 7)
- ZNF823 (zinc finger protein 823)
- RAB35 (RAB35, member RAS oncogene family)
- HIPK1 (homeodomain interacting protein kinase 1)
- RTF1 (RTF1 homolog, Paf1/RNA polymerase II complex component)
- FEM1B (fem-1 homolog B)
- KLHL26 (kelch like family member 26)
- SNRPD3 (small nuclear ribonucleoprotein D3 polypeptide)
- KDM2A (lysine demethylase 2A)
- LIG1 (DNA ligase 1)
- OPLAH (5-oxoprolinase, ATP-hydrolysing)
